Organism: Homo sapiens
Source: Harmonizome dataset GAD Gene-Disease Associations
Set type: disease
Association: gene-disease associations curated from genetic association studies
Measurement: genetic association by data aggregation from genome-wide association and other genetic association studies

Genes (7):
- CYP46A1 (cytochrome P450 family 46 subfamily A member 1)
- ESR1 (estrogen receptor 1)
- ESR2 (estrogen receptor 2)
- KISS1R (KISS1 receptor)
- LEP (leptin)
- LIN28B (lin-28 RNA binding posttranscriptional regulator B)
- NPY1R (neuropeptide Y receptor Y1)

Gene list: age at menarche
The age of onset of (human) menarche, the beginning of the first menstrual cycle in an individual (Experimental Factor Ontology, EFO_0004703)
